mmu-miR-7027-5p
Mus musculus, DIANA-TarBase v9

Targets supported by HITS-CLIP (9):
Cdc37, S100a10, Pon2, Smyd5, Trim24, Msn, Shprh, Bend4, Sdha
